# ZNF286A human tf ARCHS4 coexpression

Organism: Homo sapiens
Source: Enrichr library ARCHS4 TFs Coexp
Set type: genes whose expression correlates most with the named gene across public RNA-seq samples
Resource: http://amp.pharm.mssm.edu/archs4

Genes (299):
AASDHPPT AASS AC002429.5 AC074367.1 ACAT2 ACVR2A ADAM5 ADH5 ADNP AEBP2 AGO1 AL365202.1 ANKRD10 ANKRD40 ANP32E AP000866.1 ARF6 ARID2 ARL17B ARMH4 ATG4C ATP6V0E1P1 ATRX BAG4 BARD1
BCAT1 BIRC5 BLACE BNIP3P17 BRD3 BTBD7 BTF3L4 C18orf54 C6orf62 CACUL1 CALM2 CAPZA1 CASP2 CBX5 CCDC138 CCDC149 CCDC150 CCND2 CDC7 CENPE CENPQ CH507-9B2.3 CHD7 CHP1 CNOT9
COMMD2 COPS8 CRIPTO CSNK1A1 CSNK2A2 CTC-359D24.3 CTD-2301A4.3 CTTNBP2 CXADR DAAM1 DCAF16 DCLRE1C DCP2 DCUN1D1 DCUN1D4 DELEC1 DHCR7 DNA2 DNAJA2 DNAJC24 DNMT3A DPYSL2 DTL DYNAP EAF1
EGLN3 EIF2S3 EIF4E ELOVL6 ENAH ENPP7P1 ETNK1 EYA3 FAM110B FAM117B FAM234B FANCL FBXW11P1 FCF1P7 FOXG1 FOXN2 GAN GAPVD1 GLI3 GPR22 HAUS1 HDAC2 HELLS HMGB3 HNRNPH1
HOMER2 HOXB7 HSPA13 HSPB2 IDH1 IGDCC4 ING3 INO80D JAKMIP2 KCNV1 KLHL30 KLHL7 KNSTRN KPNA2 KRT18P63 LDHB LIX1 LRRC59 LRRTM4 LSM12 MAP1B MAPK1IP1L MARCHF6 MARCKS MIR1915HG
MMP16 MMS22L MORF4L1 MRPL42 MRPL44 MRPS21P3 MRPS6P2 MTF2 MTPAP NAA15 NAE1 NANOG NDUFA8P1 NDUFA9P1 NEMF NFIA NHSL1 NPIPA7 NPIPP1 NR6A1 NUP155 OMD OR7A19P PAFAH1B2 PAK1IP1
PAN3 PAPOLG PCDHGB9P PFN2 PGAP1 PODNL1 PPP1CB PPP2R1B PPP2R3A PRDM14 PRDM5 PSMA3 PSMB5 PSMD12 PTBP2 R3HCC1L R3HDM2 RANBP17 RANP4 RAP2B RAP2C RBBP4 RIMKLB RO60 ROCK1
RP11-213G2.5 RP11-235D19.4 RP11-23J9.6 RP11-268I9.1 RP11-301G23.1 RP11-315D13.1 RP11-342F17.1 RP11-34P1.4 RP11-453N18.1 RP11-455G16.1 RP11-490K7.4 RP11-530N7.2 RP11-611O2.3 RP11-646I6.3 RP11-680L20.1 RP13-130D24.1 RP5-994D16.12 RRP15 RRP8 RTKN2 SALL4 SAR1A SBNO1 SEMA3A SERINC5
SET SETP2 SGPL1 SHISA2 SHISAL1 SIAH2 SINHCAF SKA2 SKIDA1 SKIL SLC22A25 SLC30A7 SLC39A10 SMAD2 SMARCAD1 SMC3 SMU1 SNRPEP3 SOX11 SOX4 SRGAP2B SRGAP2C SRP9 SRSF10 SRSF3
SRSF6 STRN3 SUGT1 SUMO1 SYNC TAF1B TBC1D7 TBL1XR1 TBPL1 TCF4 TERF1 TGFBR1 TGIF2 THRAP3 THUMPD1 TLK1 TMEM170A TMEM33 TMEM41B TMTC3 TOR1AIP2 TP53BP1 TRA2A TRIM59 TRMT13
TRPC5 TSPAN6 TTC4P1 TULP4 TUT4 TYW3 UBA6 UBE2G1 UBE2Q2P2 UBE2V2 UBE3D UHRF2 USP22 USP3 VN1R81P VPS26BP1 VSIG10 VSTM4 WNK3 WTAP XRRA1 ZC3H11B ZC4H2 ZDHHC15 ZFP42
ZIC2 ZNF121 ZNF146 ZNF195 ZNF280B ZNF286B ZNF326 ZNF341 ZNF426 ZNF43 ZNF451 ZNF486 ZNF518B ZNF532 ZNF570 ZNF625 ZNF649 ZNF714 ZNF721 ZNF730 ZNF738 ZNF814 ZNF93 ZWILCH
